Gene set: ddt
Species: Homo sapiens
Database: Harmonizome dataset GeneRIF Biological Term Annotations
Description: A chlorophenylethane that is 1,1,1-trichloro-2,2-diphenylethane substituted by additional chloro substituents at positions 4 of the phenyl substituents. It is a commonly used organochlorine insecticide. (Chemical Entities of Biological Interest Ontology, CHEBI_16130)
Set type: biological term
Association: gene-biological term associations from literature-supported statements describing functions of genes
Measurement: association by literature curation

Genes (11):
- APOE (apolipoprotein E)
- AR (androgen receptor)
- CYP1A1 (cytochrome P450 family 1 subfamily A member 1)
- DCT (dopachrome tautomerase)
- DDT (D-dopachrome tautomerase)
- EPAS1 (endothelial PAS domain protein 1)
- HIF1A (hypoxia inducible factor 1 subunit alpha)
- MIF (macrophage migration inhibitory factor)
- PRKAA1 (protein kinase AMP-activated catalytic subunit alpha 1)
- STK11 (serine/threonine kinase 11)
- TSHR (thyroid stimulating hormone receptor)
